Organism: Mus musculus
Source: TFLink, small- and large-scale evidence (part 3 of 3)

Targets, continued:
Ddx42, 4933424G06Rik, Adgrg2, Myef2, Derpc, Cacna1c, Osbpl3, Tmed2, Fcer1g, Ugcg, Fgf10, Irf2bp1, Mmp17, Lmbr1l, Snta1, Sfr1, Rab2a, Mff, Sufu, Gli2, Marveld1, Cd164, Plagl2, Arhgef15, Sec22a,
Lrrc40, Tmem186, Taf10, Inava, Crlf1, Pi4ka, Lgr6, Pum2, Plcg2, Pusl1, Gfra1, Zfp703, Iffo2, Gm42878, Cbfb, Srrt, Crispld2, Sim2, Dsn1, Atg4d, Gcc1, Ift52, Wdr41, Cox5a, Dnajc7,
Dnah2, Lig3, Mier1, Lgr5, Larp4, Mtcl1, Mcub, Nkd1, Abhd17b, Ddx23, Large2, Dtymk, Krt4, C730034F03Rik, Syce2, Aire, Psmc3ip, Sirt1, Prepl, Creb1, Lcorl, Setbp1, Rasa3, Ccdc3, Adprm,
Ehbp1l1, Mon2, Ip6k1, Cmtm8, Podxl2, Zfp668, Mtmr14, Tsr2, Rbbp8, Klc4, Glud1, Gnal, Ggact, Coq2, Cpeb2, Wdr1, Zfp644, Ppp1r3f, Tpm1, Pacrgl, Kcnc2, Gsk3b, Fbln1, Usp3, Cux2,
Med12l, Tm9sf3, Sesn2, Chaf1b, Nme6, Rps10, Zfp239, Zbtb6, Ctnna3, Lyn, Sorcs1, Timp2, Capn10, Foxn4, Tspoap1, Atg5, Setd2, Ntrk1, Xkr4, Alox5, Atp6ap1, Dnmt3b, Lrrfip1, Stil, Pbrm1,
Cox4i1, Dut, Syngr2, Dapk1, Nherf2, Fn1, Psrc1, Smim8, Rint1, Pim2, Cd83, Dcdc2c, Oplah, Zbtb45, Nexmif, Myom3, Uap1l1, Galr2, Lnpep, B3gat3, Thrb, Psma4, Scarf2, Cyp4f17, Tram1l1,
Herc2, Brd1, Srcin1, Maf1, Sct, Rbpms2, Nalf2, Apoo, Macrod1, Plin5, Ptcd2, Ppp4r2, Mrps34, Lsm11, Dis3l, Rpusd2, Hs2st1, Ssbp3, Ttc16, Syce3, Mapre2, Pde4c, Bfsp1, Tsr1, Samd1,
Plekhg2, Antxr2, Psmc4, Nudt21, Cntn4, Adora2a, Ywhah, Akirin2, Fosl1, Trim8, Tspan3, Son, Rbm11, Arl6ip4, Kif18a, Lamc2, C2cd2, Rbm17, Cacfd1, Plekhb2, Yars1, Pcyt2, Epc2, Polrmt, Csnk1g3,
Fam221a, Ankrd45, Nagpa, Tm7sf2, Rab7, Utp14b, Prm3, Gps1, Gm9958, Mtss1, Ccnb2, Trbj2-5, Brd7, Tmc8, AA474408, Idh1, Ssh2, Ube3a, Plekha7, Abcf1, Sgk2, Cul1, Sigirr, Adgrb2, Zfp185,
Nde1, Tbcb, Ppp2r1b, Tgtp2, Fam222a, Minar1, Trip4, Brd4, Rhog, Agtpbp1, Brd10, Idh2, Rassf2, Pik3r4, Hsf2, Pogk, Arnt2, Tprn, Slc25a13, Rbmx2, Slc25a16, Rars1, Ndufa11, Cstf2, Ciart,
Atic, 4930523C07Rik, Prrg4, Nt5m, Snn, Naa10, Wnk4, B4galt7, Inpp1, Dusp2, Spata13, Ppt2, Pfn1, Fam76b, Fbxw9, Srebf2, Tmem63b, Slc25a11, Elof1, Shld2, Osbp2, Dpf1, Fam186a, Mycl, Cd320,
Ndufa2, Hsph1, Sspn, Gramd1a, Wdr38, Lrrc4c, Atp1b1, Htra3, Mmaa, Siah1b, Anapc7, Hira, Zdhhc6, Sh3bgrl3, Ccdc171, Rab13, Zfp280b, Pnrc1, Gipc2, Rmnd5b, Mllt10, Emg1, Dpep3, Psmd12, Chdh,
Plaat5, Lyar, Trpm5, Oxct1, Stxbp2, Mtnd6, Klc2, Coa3, Zcchc17, Trpa1, Dgat2, Fbxo43, Ubl3, Slitrk5, Ecm1, Aqp6, Rpl12, Mtco1, Ttc4, Pnoc, Slc35f4, Grb2, Samd5, Hsf4, Rcc2,
Arl10, Degs2, Ess2, Trim14, Pspc1, Scrn3, Snrk, Mbd3, Thoc1, Mlec, Spata6l, Zbtb44, Taf9, Gak, Usp45, Hdlbp, Nudt16, Agpat2, Mrpl12, Sox9, Krtap1-3, Pfkfb4, Cmip, Map3k11, Brsk2,
Gm43517, Akap11, Ank2, Zfp592, Atp5pb, Rpl9, Emc1, B4galnt2, Sec23b, Rasa1, Arl2, Zfp629, Zfp408, Nos1ap, Fpgt, BC048507, Pnldc1, Cox5b-ps, Zfp362, Nfkbia, Pkd1, Cct5, Esrp1, Cfap299, Dusp22,
Agpat5, Cfap184, Ttpa, Fbh1, Tnrc18, Nsmaf, Gadd45g, Mrps16, Mib2, Ppp2r3a, Cnot2, Dkk3, Casp7, Lsm8, Spart, Axin1, Gucy1b1, Rmdn1, Syde2, Jpt1, 2310057M21Rik, Usp18, Pttg1ip2, Qpctl, Mast2,
Cwh43, Rabggtb, Trappc4, Ubxn7, Fgf6, Oaf, Rara, Rcl1, Dnali1, Srebf1, Mrpl4, Gm37988, Golm2, Fbxw17, Pdlim5, Zfp558, Baz2a, Tm2d1, Fry, Smarcc1, Adk, Slc17a8, Cdc42ep4, Ip6k2, Phospho1,
Kdm2b, Fzd9, Cspg5, Phip, Wipf3, Adck5, Ergic1, Rfk, Gm27029, Ntng1, Ell2, 2310033P09Rik, Spata17, Hdac7, Atp9a, Fam13c, Dhx37, Eml4, Mocs2, Trim37, Commd4, Ablim1, Nrm, Ski, Mllt3,
Gdi1, Ndor1, Nck2, Smad7, Ccdc17, Katna1, 2900026A02Rik, Mkx, Dolpp1, Ticam2, Akap9, Apbb3, S1pr2, Cyp26b1, Cyp1b1, Trbv31, Gsx1, Sdhc, Zfp2, Ikzf2, Atp7b, Stard9, Gdap2, Ralgds, Txnip,
Wdr70, Elk4, Gorasp2, Zg16, Psmg1, Ssx2ip, Epha6, Cpne6, Vps26a, Zc3h4, Rnf43, Fgd3, Mllt1, Tut7, Kif13a, Rnft1, Dst, Sgk3, Gng12, Tbc1d9, Dpy19l1, Mccc2, Rps12, Peli2, Pcyt1a,
Rpl21, Ttl, Ankdd1b, Ythdf1, Arhgef2, Igfbp5, Dgkq, Mrpl41, Arhgef40, Gtf3c3, 3110082J24Rik, Grhl1, Cep83, Lnpk, Baiap2, Pcnx4, Rhod, Cpeb3, Socs4, Ccdc136, Ubr3, Atp2a2, Nckap1, Mlf1, Tmem126a,
Or1ad8, Prdx1, Ddx6, Ndufs6, Zkscan2, Ephb2, Fam162a, Slc5a8, Slc25a25, Abl1, Fam20a, Gtf2e2, Slc52a2, Arhgap31, Foxj2, Lrrc1, Ect2, Pde1c, Adora1, Hunk, Adgra3, Sgpl1, Slc39a6, Lrrc75a, Lysmd3,
Ttc8, Rnf135, Pinlyp, Yif1b, Ciapin1, Fam199x, Gpr12, Borcs5, Nsg2, Elf2, Clcn4, Gpbp1, Xpo5, Sec61a1, Atg7, Cd55, Rwdd3, Itgb5, Aif1l, Foxc2, Mtx2, Cox5b, Rragc, Cask, Ms4a13,
Acvr2b, Dlgap4, Dnajc14, Gm10447, Tnk2, Baz1a, Csnk1a1, Insr, Azin1, Mical2, Tmem70, Hook1, Mgat2, Nadk2, Mtus2, Sdhd, Nup107, Tmem219, Slc9a7, Hps1, Sun3, Fdx1, Rpp30, Slf2, Prph2,
Iglc3, Kpna6, Spice1, Dnm1, Slc35f3, Otog, Psmc3, Stradb, Cdc42ep1, Itpka, Capn5, Atg16l2, Plekhg4, Rangrf, Gnpat, Phf14, Helz, Tceanc, Far1, Zdhhc5, Sccpdh, Tmem25, Ddhd2, Pfn4, Naa11,
Abhd3, Zfp423, Rabggta, Bnip2, Gdpd1, Cenpk, Psma6, Foxk1, Shisa5, Camkv, Aifm1, Chd9, Map6d1, Cdc42ep2, Clcn3, Gys1, Gpr85, Nagk, Ascc1, Emx2, Wdr3, Ormdl2, Wdr45b, Unc119b, D5Ertd579e,
Ldaf1, Adrb1, Dleu7, Fstl4, E030030I06Rik, Ptges3l, Galp, Pitpnm1, Rbm6, Mtrex, Slc25a3, Pik3ap1, Lancl1, Sema3b, Thoc2, Barhl1, Slc7a6, Ercc8, Rfwd3, Smg5, Oxct2a, Rfx3, Snca, Tada1, Dhodh,
Fkbp10, Cdk4, Ankib1, Pmpcb, Snx24, Gng10, Psmd9, Tiam1, Zcchc24, Atp6v1a, Borcs6, Pheta2, Slc39a3, Hmga1, Rpl37, Arhgdig, Tmem179, Cdk2ap1, Ptbp1, Dcaf13, Zmym4, Slc25a12, Tmem41a, Deup1, Mapk9,
Ppwd1, Kctd17, Mtmr4, Nif3l1, Gtf2a2, Vps36, Hapln4, Rubcn, Nrp2, Glcci1, Tmem106c, Gm3625, Gm9821, Cav2, Abcc5, Slc26a5, Ergic3, Srd5a1, Eif4e, Mterf2, Gale, Sspo, Nit2, Sar1a, Tent4b,
Pfdn2, Rpl22, Pcbp4, Psmd2, Lrrc27, Pabpc5, Mroh2a, Pias3, Plcb3, Abtb2, Mrpl33, Med26, Ntn4, Rex1bd, Vegfa, H4c1, Abhd16a, Igsf3, Umps, E2f7, Rabl2, Apol8, Dop1a, Trip11, Pla2g7,
Alcam, Usp20, Yipf3, Tusc1, Gm28778, Carmil3, Cyrib, B3gat1, Wdr47, Satb1, Brms1l, Zdhhc24, Actr2, Jph3, Zfp90, Mrps12, Lypla1, Mrps11, Sec13, Ahsa1, Tmem229a, Cd22, Thyn1, Nradd, Bag2,
Ap3b1, Pid1, Lrp10, Tifa, Actr1a, Atp5f1c, Bclaf3, Vapa, Gpc6, Cenph, Acadvl, Gm10961, Apbb1ip, Arpc5, Klhl32, Rita1, Foxp2, Fbxo30, Braf, Glmn, Gabrg3, Prr14, Fbxw7, Denr, Sgk1,
Ntm, Nfia, Lats2, Snapc4, Myo5b, Coro2a, Eri1, Mier2, Pex11b, Cdc73, Pou2f2, Xiap, Vps45, Dcun1d1, Celsr1, Nptxr, Itpr2, Nfyb, Ccdc181, Ndufb2, Draxin, Atp5f1b, Aspa, Map3k10, Cyp2s1,
Trmt6, Rassf7, Sf3b1, Kdelr3, Stard7, Slc9a8, Gm19426, Clasp1, Gatad2a, Eif3g, Nt5e, Drg1, Taf15, Pde3b, Hlx, Herpud2, Usp37, Sec22c, Derl2, Pus3, Tmie, Fbxw11, Cul2, Stx1a, Ddx51,
Tfcp2, Rbm20, Polg2, Slc35a2, Tex9, Nprl2, Etnk1, Bdkrb2, Irak3, Pex13, Mterf4, Hnrnpdl, Scn9a, Tab1, Wdr62, Hs6st1, Zfp329, Cdk19, Gprasp1, Mtmr7, Mterf3, Ttf1, Schip1, BC051019, Mob3a,
Cep41, Zfp39, Camk1d, Ubp1, Bcl6, Zfp655, Spata1, Stn1, Gtf3c4, Glp1r, Slc6a8, Nrxn1, Ints14, C1ql4, Mboat1, Entrep1, Nub1, Txnl4a, Brwd1, Pacc1, Cdc14a, Slpi, Txn1, Atoh7, Dlec1,
Arrb2, Acer2, Stk11ip, Rps23, Qrsl1, Sipa1l1, Eps15l1, Elmo2, Spg7, Rap1gds1, Gatad1, Txndc9, Fgf22, Dnaaf11, Slc29a1, Slc26a2, Kri1, Heyl, Prkag3, Usp53, Ptrh2, Tsen2, D630036H23Rik, Smg8, Vmac,
Ikbkb, Rrm2, Pcsk4, Dlc1, Cacng6, Tex264, Rabep2, E2f8, Fgd5, Rgs9, Pdk3, Tmtc1, Usf3, Grm8, Polr2b, Ankrd37, C1qbp, Ppp4c, Znhit1, Appl1, Apoc2, Ncapg, Zfp771, Smyd2, Acer3,
Boll, Dstyk, Alg9, Maged1, Ube2k, Rnf114, Arhgef26, Rev3l, Bmper, Plekhm1, Mknk2, Ptpn3, Rpl18, Chtop, Wnt9b, Rnd1, Btbd18, Ighv1-54, Ccdc34, Gnpda1, Nxph3, Smim26, Tsnax, Pdk2, Trappc10,
Lonrf2, Slc6a2, Nup37, Gm44503, Slc25a51, Gbe1, Armcx5, Hic1, Ccdc18, Tnrc6c, Slc6a3, Mtmr1, Mapre1, Tm2d3, Vwc2, Pou2f1, Scp2, Nedd4, Zfp354a, Zfp706, Stim2, Wtap, Fancl, Tedc1, Cenpp,
Cgrrf1, Ptf1a, Igkv3-3, Nat8l, Rpap1, Cep135, 4930544D05Rik, Ankrd60, Cys1, Slc47a2, Smo, Ephb6, Tmem230, Dmxl1, Arih2, Maoa, Nfe2l1, Camk2d, Pex1, E130114P18Rik, Rrbp1, Ntan1, Prdx6, Zfp948, Smurf1,
Ppp1r7, Neu1, Prdx5, Amer2, Trmt1l, Sestd1, Nphp3, Kcnk9, Glul, Tmem214, Pomp, Casp8ap2, Spink10, Ing5, Srp19, Rasl10a, Nr4a2, Dock7, Serp2, Bche, Iffo1, Syn1, Fbxl19, Cipc, Fam193a,
Mtif2, Zfp768, Ppm1d, Cdc45, Cyfip1, Mfhas1, Hdgf, Prss23, Pja1, Zfp770, Lrp8, Srsf2, Sez6, Rorc, Srfbp1, Yy1, Mlycd, Auts2, Dcaf8, Eef1g, Top1, Ltbp2, Wnk1, Tmem9b, Ap1m2,
Rnf139, Rxrg, Zfr, Upk3bl, Prodh, Eif2ak2, Cntn1, Atxn7l3, Hipk2, Rph3al, Foxp4, Rbmxl2, Slc9d1, Rgp1, Sik2, Ginm1, Tmem126b, Sybu, Orc6, Slmap, Vwce, Pon2, Dgkg, Vat1l, Slc30a4,
Rhou, Ccne2, Ccdc92, Brd2, Tcf25, Aldh6a1, Ncf4, Batf2, Il1rap, Dhx29, Zfc3h1, Erbb3, Micos10, Hacd1, Taf6, Taf13, Isg20l2, Zfp365, Taz, Itgb3bp, Phkg1, Osbpl5, Nfkb1, Rab36, Sgo2,
Hycc1, Tspyl1, Ckmt1, Me1, Zhx3, Prdm1, Cic, Arhgef4, Lgals8, Slc2a10, Casz1, Gabarapl2, Dus1l, Gm19345, Ckap5, Snx7, Akap13, Gatc, Hprt1, Rpp38, Myo5a, Gpr62, Cops8, St8sia3, Gm49948,
Fam24a, Zfp579, Cdc42bpg, Amigo2, Zfp618, Parp9, Jam2, Cpsf3, Cers1, Nbn, Mbd2, Trim26, Dcakd, Slc25a48, Mal2, Arhgap1, Tle2, Pcdh19, Dxo, Hspa9, Id3, Anapc11, Ankrd26, Rbm7, Ppp2r2b,
Pign, Ttll11, Cul5, Ptp4a3, Rnf39, Nolc1, Mnt, Plk3, Grpel2, Shisal2b, Mysm1, Abcf2, Bud23, Dot1l, Prdm15, Etv4, Adap1, Mlh1, Rab1a, Ccnt1, Serbp1, Fas, Aftph, Tyw5, Shroom2,
Ddx25, Ap1ar, Kif21b, Mcm4, Gan, Kcna2, Coro1b, Septin8, Carm1, Map3k8, Slc25a35, Dnajb4, Elobl, Csnk2a1, Ccdc6, Pkdcc, Dtwd1, Atad2, Sqle, Nrip1, Aldh9a1, Sfrp4, Ccdc152, Rerg, H1f7,
Lrriq4, Maf, Pde10a, Zfp277, Arpc1b, Hectd2, Slc43a1, Paqr3, Atp6v0c, Rassf10, Areg, Eif4a3, Coa8, Lmbrd1, Fam219b, Rbbp7, Serpinf2, Cxxc4, Tenm1, Abca2, Pcif1, Radx, Sos1, Rps3a1, Tcirg1,
Nr0b1, Pdzd2, Mul1, Myo1b, Osgin2, Trap1, Ccdc122, Plekha2, Pitpnm2, Ap1b1, Bptf, Inpp5j, Ankrd53, Snx16, Sh3glb2, Ext1, Ttll4, Dhrs11, Odf1, Mettl16, Mfsd11, Sirt3, Bsdc1, Cand1, Trp53inp2,
Apobec3, Uchl3, Sh3bp2, Tnfsf9, Nsl1, Ezh2, Coq9, Mphosph10, Arhgef7, Aip, Fmn1, Gpn3, Unc45a, Fbxl20, Ccdc86, Dlx2, Hes1, Fgfrl1, Sema6d, Rpl36a, Slc7a10, Prune1, Msl3, Lgals3, Map7d1,
Mpv17l, R3hcc1l, Ctnnbl1, Hus1, Ehd4, Atosb, 3110070M22Rik, Mast3, Nmb, Surf4, Myo15b, B3galnt1, Me3, Tpcn1, Gdf7, Setd1b, Mcph1, Cthrc1, Unc5a, Ccdc117, Baz2b, Ctu2, Ulk1, Plod3, Acaca,
Gin1, Cttnbp2, Siral2, Atp6v1b2, Srf, Serinc3, Fbxo10, Spaca7b, Ovol1, Ganc, Iars1, Or13c7d, Tpst2, Gstm5, Dpp10, Alg5, Drosha, Gprasp3, Hemk2, Mcu, Suz12, Cerkl, Tmem91, Ar, Yju2b,
Mapkapk2, Itsn1, Pvalb, Gm21961, Pde9a, Crocc, Gclm, Enoph1, Anp32a, Sertad4, Esam, Prpf38b, Fos, Wars1, Ccnd3, Setd5, Stc2, Lrrn2, Nprl3, Dnajc13, Sgms1, Tmcc1, Cfap70, Reps2, Uhrf2,
Phb2, Kctd2, Psat1, Ift122, Glrx3, Cds2, Glt28d2, Narf, Wdfy1, Plaat3, Csnk2b, Phldb1, Nmnat1, Ddx39b, Tnfaip8, Prpf3, Oxsm, Hsd17b8, Wbp1l, Pard3, Slc46a1, Nifk, Mark2, Hspa12b, Pced1a,
Fer, Camta1, Ehmt2, Vps37a, Dcp2, Plekhh2, Rab4a, Bach2, Wdr53, Cox7a2, Zgpat, Thoc6, Cdc25b, Fkbp4, Il6st, Slc35g2, Grm3, Scg3, Zcchc8, Ppp2r5e, Ppil3, Zfp62, Tafa5, Bok, Farp1,
Mycbp, Psmd5, Adck2, Rbm33, Hint3, Dusp16, Gas2, Pcnp, Psen2, F930017D23Rik, Zfp560, Cartpt, Septin7, Has3, Stk11, Ly6e, Fyttd1, Stat5b, Wdr12, Med17, Pik3ca, Brix1, Scai, Polr2i, Mphosph9,
Dph6, Larp1, Pgrmc2, Slc39a13, Dhrs13, Rab33b, Mfap3, Nsa2, AY074887, Rras2, Khdrbs2, Zfp691, Hr, Stk4, Pgm5, Arhgef9, Acsl6, Limd2, Cep44, Cdk11b, Utp25, Myh7b, Dennd2d, Uqcrfs1, Hyou1,
Fmr1, Sf1, Mcf2l, Marchf6, Taf1d, Retreg2, Obsl1, Kcnmb4, Gnai2, Slc35a4, Tex2, H2az2, Etfdh, Cpne7, Tex261, Nab1, Eif4a2, Tenm4, Plxnd1, Eif4g1, Scaf11, Pcsk6, Sub1, Nav1, Cibar1,
Slc22a21, Ubl4a, Lrrc57, Ark2n, Cyb5d2, Lsm5, Ankrd13b, Bcl2l13, Cdkn3, Fhip2a, Zfp646, Lpcat4, Zfp384, Neurl1b, Tanc2, Hcn1, Chka, Arf1, Cracr2a, Wnt16, Chmp2b, Acox1, Swt1, Gab2, Wee1,
Krcc1, St3gal6, Slc30a2, Tbc1d13, Smarca4, M1ap, Cltc, Jdp2, Pttg1ip, Loxl4, Zfp41, Pkp1, Dnajc11, Fbxo9, Mrpl32, Ppp1r12a, Flrt1, Il27ra, Utp18, Tmem14c, Hsd17b14, Hmox1, Fam171a2, Ankrd34c, Tmem151a,
Bag1, Noc2l, Syk, Ube3b, Slc44a1, Gorab, Brms1, Fbxo41, Aldh1a3, Nr1d1, Zfp553, Mtdh, Hmg20b, Clu, Cd248, Hmgb3, Srsf7, Cryl1, Gstz1, Tcof1, Iqch, Mtch1, Nmnat2, Slc16a11, Pias1,
Rad52, Foxf1, Chst3, Gpr68, Tpra1, Slc33a1, Arid4b, Ppp1r14bl, Hpn, Kctd8, Tab2, Igfbp3, Wnt7b, Crb2, Tuba3a, Map2k3, Gm10801, Atf7, Pam, Prpf40b, Dffb, Ptgr3, Rhoc, Camsap2, Ube2j2,
Eif1, Rad17, Mtch2, Hnrnph1, Dctn5, Actn4, Ankrd10, Rb1cc1, Oard1, Kctd12, 2310022A10Rik, Fra10ac1, Ghitm, Pan3, Sdc3, Syt10, Manf, Gpd1l, Cmpk1, Ppip5k2, Zswim4, Rnf14, Vwa8, Dennd2a, Gm20538,
Rsph6a, Psmd4, Tut4, Eef1a1, Zfp523, Heg1, Fam8a1, Pigv, Dnajc17, Rpgrip1l, Ilrun, Kctd20, St6gal2, Phtf1, Vmp1, Mia3, Mrpl45, Ganab, Thoc3, Htr7, Ano6, Gtpbp3, Tmem235, Prkag2, Idua,
Pcbp3, B230307C23Rik, Cyb5r1, Zfp451, Arhgef10, Arhgap45, Pnpla7, Usf1, Pgm3, Dsel, Rspry1, C1qtnf6, Vcpkmt, Nxpe3, Megf9, Rnf170, Nek7, Nup133, Castor1, Lrrc8a, Ccnl1, Phka2, Gna15, Kifc2, Cpne3,
Trim27, Ccdc177, Mink1, Rec8, Nop16, Cpq, Abca5, Tdrd1, Qki, Nr2c1, Atrn, Nrip2, Klf3, Tspan32, Hopx, Abhd10, Keap1, Slc25a31, Nop14, Slirp, Ptprr, Uqcc1, Rpl3, Catsperz, Trim2,
Ptpn11, Ube2h, Prr5l, Zscan2, Rhobtb1, P4htm, Pikfyve, Dusp11, Ncoa7, Cdh3, Psd4, Snrpd1, Gcsh, Alms1, Stat3, Slc19a2, Mybpc2, Sh3pxd2a, Slc38a12, Cep57l1, Megf11, Agap3, Kif2a, Ptdss2, H2bc7,
Rom1, Polr1c, Nobox, Hspa4, Dnajc5, Rps27l, Abhd15, Riok2, Atg4c, Inhca, Nfatc3, Carf, Kras, Elfn2, Rnf217, Elf1, Cers2, Ift88, Clec3a, Atp1a1, Fgf4, Cacnb2, Zan, Sncaip, Asphd2,
Itgb1, Pdhx, Rnf38, Tef, Top6bl, Actg2, Slc16a6, Xylb, Smarcc2, Atxn2l, Ahcyl1, Mmadhc, Hmox2, Adamts1, Hmgn2, Sipa1, Krt28, Zfp398, Mettl15, P4ha2, Rgs19, Dvl2, Scml2, Gbx1, Pde8b,
Gm27021, Bnc1, Ccnb3, Klhl12, B3gnt3, Mapk6, Grem1, Slc35a1, Nkx2-5, 2010109A12Rik, Arl13b, Maco1, Adgrl4, Fzd6, Vps13b, 4833439L19Rik, Parp12, Chrdl1, Fign, Ciao3, Trpc4ap, Rbm39, Atf2, Prima1, Thap4,
Rab5c, Chml, Msh3, 4930535I16Rik, Nbeal1, Sec24b, Npnt, Xrcc3, Xpc, Tas1r1, Lins1, Rrp36, Slc25a43, Wnt4, Fam222b, Fbxo38, Dnajc25, Rtl5, Sdc1, Best1, Maip1, Dyrk1b, Sorcs2, Nup35, Zng1,
Zfp865, Coasy, Rmnd5a, Tmem39b, P2rx4, Armc7, Cobl, Inafm1, Zc3h7a, Frmd7, Rmp64, Farp2, Smyd4, Nsmce3, Slc66a1, Hdgfl3, Nsrp1, Mical3, Acsl1, Mfsd6l, Tax1bp3, Dock1, Mtmr9, Rab40c, Clspn,
Fgd4, Ints10, Mcrip1, Zdhhc14, Pdcd4, Stpg4, Prdx4, Mpst, Tarbp2, Chrm2, Pnrc2, Adamtsl3, Irak4, Naa38, Dynlt1, Pierce2, Dnase1l1, Slc48a1, Armcx4, Tmem184b, Ctns, Gas2l1, Prss47, Taok2, Slc12a2,
Ywhaq, Rrp9, Bloc1s2, Pafah1b3, Exosc1, Rsl24d1, Golm1, Depdc1b, Elfn1, Pdzd8, Igsf5, Ube2f, Gm9949, Vrk2, Acad8, Maskbp3, Pop5, Nmd3, Ddx50, Rela, Aars1, Dpysl3, Lancl2, Eri2, Tex14,
Trbj2-7, Rbm4b, Scn1b, Ramac, Naa25, Mgat5b, Sim1, Gpr83, Tmem248, Cep57, Grk5, Gm37240, Stum, Ipp, Pak2, Rest, Rexo1, Mnd1, Atf6b, Rdh5, Trim65, Mdga1, Podxl, Tec, Tubgcp2,
Wdhd1, Bdnf, Ggt7, Ikzf5, Rpl4, Scyl3, Snu13, Hnmt, Snrpd3, Capza1, Spmip7, Entrep2, Anapc5, Fuca2, D030025P21Rik, Mmp14, Slc2a2, Naa50, Ddx56, Phf12, Ric1, Phrf1, Srsf11, Exoc2, Rnf13,
Rps2, Caap1, Limk2, Slc7a6os, Ciz1, Fam149b, Spag16, Shank2, Calcoco1, Spag4, Drd2, Banf1, Cep164, Calu, 1700020N01Rik, Syt13, Ptbp3, Insm1, Ppp1r16a, Nvl, Pbld2, Sesn1, Tmtc3, Atxn7l3b, Ankrd52,
Nfkbiz, Dcdc2b, Slc16a1, Trip13, Iqsec1, Sema3c, Crhr2, Dtnbp1, Max, Ddx19a, Trim13, Slc9b1, Zscan29, Yme1l1, Gpank1, Sf3b6, Btf3, Pth1r, Mgme1, Nrg2, Stmn2, Apoh, Pfn3, Ufsp2, Kin,
Rnf149, Fam114a2, Tmem268, Mdm2, Mier3, Ccdc77, Ppp1r1a, Nfya, Rims3, Cnih1, Ofd1, Sbk1, Paf1, Ptgfrn, Snd1, Smox, Snx18, Vegfb, Ppp1r9b, Steap3, Pkia, H2bc1, Kcna3, Igfbp2, Mei4,
Bcorl1, Myocd, Ythdf2, Cep120, Mmp23, Opcml, Sgcd, Sphk2, Ptprg, Ruvbl1, Aldh1b1, Irak1bp1, Tmem79, Orc2, Idh3g, Pip4k2a, Mrpl17, Col22a1, Ppp1r13b, Ccdc74a, Bicd1, Ppp2r1a, Pgls, Palb2, Krtap15-1,
Zmym3, Ak2, Hat1, Ncbp2, Rab8a, Parp6, Senp6, Plpp5, Zcchc4, Yipf2, Pi16, Aff4, Afg3l1, Aasdh, Ibtk, Smim13, Fam43a, Cep128, Kdg4, Zfp664, Lrrc58, Eif3k, Fam78b, Kcnt1, Skic2,
Plscr2, Aldh1l2, Dlx1, Cox19, Pcbd2, Rab32, Fsip2l, Or8c16, Birc2, Aldh1a2, Asf1b, Cilk1, Usp46, Asah1, Map3k3, Tmem43, Sema3e, Zbtb7a, Adamts10, Rpl5, Col8a1, Gnai1, Tmem170, Mapk8, Uri1,
Epn1, Zfp341, Mpz, Tspan2, Phkg2, Lmo4, Prdm5, Bbip1, Itpk1, Nrip3, Wdr26, Psmd6, Asic5, Zfp57, Gpc5, Adprs, Siah1a, Csnk1e, Plxna2, Tmed3, Gdf1, Aqp5, Ube2e2, Clns1a, Or10am5,
Syt2, Gnaq, Mroh5, Mtg1, Wnt3a, Psip1, Cbr1b, Slc25a28, Hsp90aa1, Prrt1b, Scap, Kif22, Nsun4, St6galnac4, Tatdn2, Phldb2, Me2, Rgl1, Dock6, Cyp39a1, R3hdm1, Nsun2, Fli1, Cacna1a, Sgip1,
Dnajc8, Dbf4, Nipsnap1, Pafah1b1, B3galt1, Bhlhb9, Clvs2, Med13, Ppm1f, Ccnl2, Acvr1b, Pltp, Pigs, Rpl11, Dazl, Fanca, Cplane1, Slc4a4, Ncoa4, Fam89a, Acadsb, Traf4, Gsap, Ssna1, Phf23,
Elavl4, Matr3, Gnaz, Bphl, Arsb, Perp, Arhgap4, Ywhae, Ust, Alox12b, Kifbp, Zfp653, Upk1b, Kif5c, Nrep, Lrfn3, Atp6v0a2, Pdk1, Txnrd3, Arid3c, Spmap2l, Nanos1, Pdik1l, Cnksr3, Rnf34,
Coro1c, Fhl4, Rmi1, Gm10722, Pik3ip1, Septin3, Myadml2, Nrxn2, Mettl25b, Ppp1r15b, Map4k4, Tmem258, Tmem169, Rtn4, Ankrd66, Itga6, Fbn2, Trio, Smarce1, Smn1, Capn7, Garem1, Bco2, Eif4g2, Cln3,
Myo19, Aldh3b1, Topaz1, Sox14, Myo1c, Smyd5, Idi1, Snx33, Ypel5, Ankrd17, Chn1, Pold3, Lmo2, Mrps7, Col25a1, Vgf, Kdm3a, Kctd18, Dmrtb1, Slc25a27, Mecom, Zbtb40, Lrrc14, Abca7, Pxdc1,
Rtn3, Edf1, Trappc8, Dpp8, Ppfia2, Rbm38, Pom121l2, Lmf1, Vasp, Cdkal1, Spdye4a, Gad1, Ephb4, Rpia, Pard3b, Acp5, Slc6a17, Recql5, Polr3c, Hoxd9, Zfyve16, Cdan1, Glrx5, Vps72, Bcl9,
Zbtb49, Lipe, Adam3, Zfp612, Klhdc4, Aspscr1, Vsig10, Mreg, Bag4, Trpm8, Atp13a4, Pgap6, Prkra, Krabd3, Nr4a1, Pex12, Fbxl12, Tspan12, Tnfaip3, Usp12, Gas7, Csrp2, Gm20683, Coq6, Rpl14,
Rnaseh1, Card10, Mical1, Phf5a, Ssc4d, Pgd, Parpbp, Prrx2, Gga2, Vti1b, Syngr4, Insig1, Mtf2, Aldoc, Marchf7, Birc5, Emp2, Ccar1, Tmtc2, Ms4a12, Pla2g12a, Dym, Sap25, Abcd3, Vamp8,
Kat14, Lmbr1, Nelfe, Pde4dip, Auh, Slc27a3, D3Ertd751e, Cyb561, Tmem74b, Dync1i1, Bnip3, Dctpp1, S100z, Chrnb2, Cd34, Smim10l2a, Iqgap3, Mc5r, Ermp1, Aph1c, Prrc2a, Zfyve27, Mcmdc2, Mfsd1, Zfp518b,
Mef2d, Bcl2l11, Myo7a, B430218F22Rik, Atp6v1h, Cbarp, Tlr2, Doc2g, Nkd2, Pcmtd1, Hemk1, Parg, Glod4, Prom2, Slc12a8, Atrnl1, Tgfbrap1, Chn2, Kif1b, Samm50, Alg11, Pald1, Gtpbp2, Ciao2b, Larp7,
Hivep3, Sgo2b, Ankrd46, Chrna3, Apeh, Sema5b, Rusc1, Wsb1, Il20ra, Zdhhc13, Rasal3, Gramd1b, Lrriq3, Ighv1-67, Trappc6a, Shpk, Mettl1, Msantd3, Entpd2, Dnaja1, Lpin2, Comtd1, Mief1, Mageb3, Mrps18c,
Ywhag, Rps27, Kcnb2, Dclk2, Creb3, Cep95, Gskip, Wtip, Map4k2, Dusp10, Csrnp1, Hoxb1, Fras1, Rfc4, Pih1d2, Mgst1, Clcn2, Slc22a17, Phf3, Dnase2a, Nkiras1, Med30, Slc37a1, Septin4, Traf3ip3,
Elp5, Slbp, Dgkz, Flt1, Epb41l3, Prpf19, Tfpi, Cep350, Zswim5, Mamld1, Adcy3, Rab12, Ropn1, Fam171b, Crtc2, Adat1, Bloc1s4, Mycbp2, Meaf6, Kcnq3, Extl2, Psen1, Sack1b, Slc5a1, Xk,
Poglut3, Ncoa6, Slc7a4, Cers6, Zbed6, Hoxc5, Edem1, Relch, Prim1, Scml4, Cttnbp2nl, Faxc, Satb2, Rfx4, Atp2c2, Huwe1, Notum, Bace1, Parp3, Zfp821, Iqcb1, Rhobtb3, Zmat1, Lyrm1, Exosc4,
Actl6a, Dnm1l, Map3k4, Pld5, Sec16b, Arel1, Ankrd6, Chtf8, Gm10717, Errfi1, Pheta1, Mpo, Bbs7, Paip1, Fzd4, Spag9, Frmpd4, Gdf9, Sema4d, Prdm6, Marchf2, Arf6, Pura, Pcolce2, Sft2d1,
Kif2c, Adgrl1, Reep3, Prss12, Cdca7l, Krt15, Msantd2, Slc35a5, Zfp488, Ncald, Klhdc8b, Srsf4, Ccdc43, Kcnab1, Lias, Daxx, Apba2, Pced1b, Cln8, Atcay, Dstn, Stx4a, Mettl26, Ing2, Itgb6,
Pgam5, Adarb1, 4933406P04Rik, Mvb12b, Stxbp6, Dusp12, Ms4a4d, Bik, Hoxa1, Herc1, Neurog1, Rpl36, Cntnap3, Rbks, Vps28, Trappc13, Ppp3r1, Cep290, Mex3a, Fbxl5, Mctp2, Zdhhc17, Ttc39d, Mt-Cyb, Copb1,
Nrg1, Uqcc2, Zfp707, Fuz, Igf2, Mmgt2, Gpd2, Sptb, Gjd2, Tubgcp6, Dag1, Ddit4l, Lsm7, Stam, Tcp11l1, Xrra1, Col11a2, Calb2, Ptprz1, Ppp5c, Cyld, Il23a, Zc3h13, Cnih4, Pigx,
Farsb, Hddc2, Mllt11, Ppa1, Garre1, Prr29, Akr1b1, Rnf19b, Dnph1, Fut8, Ubxn6, L3mbtl3, 4930438A08Rik, Donson, Gal, Gm12258, Mkrn2, Spon1, Sohlh2, Ptpn9, Zcchc7, Dctn3, Coprs, Usp32, St8sia4,
5730522E02Rik, Srsf10, Tmprss5, Tmem223, Rbm47, Entpd1, Cpd, Atg101, Alkbh3, Smarcal1, Rpn2, Cpne2, Slc68a1, Mcur1, Atp1a4, Pcid2, Bcs1l, Pcnx2, Slc27a4, Epb41l1, Lyzl4, Aebp2, Ildr1, Eng, Dph1,
Clcc1, Rimklb, Or8k53, Dnah14, Dapk2, Pcf11, Sncb, Ccdc157, Tbr1, Med24, Sh3bgrl2, Zfp3, Ankrd27, Fgf1, Fhdc1, Gm20431, Adra1b, Gins2, Psme2, Cxxc5, Ptpn23, Gm2a, Tmem179b, Eif4a1, Ssh3,
Mrpl42, Dlg4, Slco5a1, Ndufs1, Inka1, Pdyn, Mal, Atad5, Rasgrp1, Zdhhc8, Mrpl40, Macrod2, Fut1, Pkib, Cisd2, Klc1, Map10, Znrf1, Ttc9b, Rab23, Whrn, Cers5, Rpl35, Slc23a2, Prdm11,
Zfp68, Selenoi, Bola2, Tfr2, Atp11c, Tmem39a, Hoxd4, Ptger4, Adamts9, Mbl2, N4bp2l1, Immt, Chrnb4, Rabgap1, Frg2f1, Slc25a4, Rps6kb2, Ube2n, Ero1a, Zc3h12c, Naa40, Arcn1, Tram2, Nsg1, Cgref1,
Aurkb, Csgalnact2

Transcription factor: Lmnb1 (lamin B1)
